# CEBPB (CCAAT enhancer binding protein beta)

Organism: Homo sapiens
Source: ChEA3 tissue library, brain
Content: genes co-expressed with the factor in samples of this tissue

Co-expressed genes (300):
CHAC1, ATF5, SHMT2, EIF1, GARS1, TRIB3, SESN2, DDIT4, ATF4, PCK2, SLC7A1, SLC3A2, OAZ1, CTSA, SLC39A14, FTH1, TKT, ERP29, RPL13, RPS8, EIF2S2, PFN1, SLC1A5, RPS29, TRBV7-3,
RPL12, HM13, EIF4EBP1, RPL28, PABPC1, RAC2, VEGFA, BRI3, RPS12, RPS16, SIGLEC18P, AKR1C7P, RPS21, YBX3, RPLP2, GPX1, XBP1, RPS17, ASNS, STK40, ATF4P1, ATF4P2, ANP32B, RPS6, AC073621.2,
TCIRG1, LRRC75A, RPS7, RPL11, PPP1R14B, INHBE, RPL35, CTB-63M22.1, GGT8P, CFL1, TPT1, SLC25A6, RPS23, MT1P1, RPL27, DDX39BP2, TARS1, MGAT1, MTHFD2, HCG4P7, RPS28, PCBP1, MGAT4B, SSMEM1, RPS26,
EIF4A1, TRGV7, GNB2, KRTAP16-1, HERPUD1, CERS2, BTF3, RPS2, UBA52, SLC7A11, RPL14, RP11-621K7.1, DDX43P3, RPL18, RPL30, RBMX2P2, HMOX1, RP11-452G18.2, RPL31, NOP53, RPS10, GNAI2, CTDNEP1, KRTAP1-5, FOXL1,
EHBP1L1, PPDPF, SRM, MKNK2, HMGA1, MT2A, SLC2A4RG, RPL10, ECE1, AC008265.2, ADISSP, ATXN2L, CSTB, YARS1, RPL36, PNLIPRP3, EIF5A, SZRD1, ZNF90, HSF1, UNC5B, RPL36A-HNRNPH2, RPL13A, ITGA3, RPL24,
RALY, PSAT1, SLC7A5, RPSA, RPS20, NIBAN2, MYDGF, RPL10A, AC004231.7, TRIML1, RP11-36C20.1, RARRES2, RPL6, ACTN4, RPL22, KRTAP4-1, MID1IP1, RPL26, AC006386.1, AC012005.1, RPL37A, FOSL1, RP3-476K8.4, RCN1, IGLV3-1,
RPS13, SLC25A3, RP11-314A20.1, PADI3, SECTM1, SDF4, IRAK1, RPL35A, CTD-2248H3.1, RPL38, RPS12P5, TRAV3, CTSD, LAMP1, FDCSP, ARHGDIA, CSF2, PCBP2, P4HB, SURF4, IGHV3-49, JDP2, CLTA, IGHJ4, NACA,
RP11-6F2.3, YBX1, RPL32, ITGB3, KRTAP9-12P, RPS15, RP11-60C6.8, OR10Y1P, RPL19, CD151, RP11-1180F24.3, DAZAP1, PIEZO1, TMEM158, DPP9, HLA-B, HINT1, UBE2I, RPL4, HLA-C, AP1B1P2, AQP9, AC079112.1, AF001550.9, PXN,
KCNN4, FAM110A, RPLP1, LLNLR-271C9.1, RPL17, RPL37, VCP, CAPN2, IGLV9-49, RNF126, RP11-864N7.2, UBE2D2, LONP1, GIPC1, MMP2, SQSTM1, TNFRSF1A, ATF3, IGLV2-8, GADD45A, PYCR1, IGHV5-51, TOMM40, TGFB1, PYCR2,
RPS4X, PSMD3, RP11-379K17.9, RPL22L1, CTB-60B18.15, S100A16, RPS4XP22, HNRNPUL1, TLN1, CYBA, TMSB4XP3, FAM30C, PTBP1, SQOR, GATC, RPL8, MYO1C, SHC1P1, RPL7A, CDT1, TRBV3-1, IGKV1-8, COPZ2, PHGDH, TSPAN4,
RP11-153F5.3, PSMA7, SPI1, VIM, RPL13AP3, PLP2, RP11-573D15.1, ZNF703, PHB2, S100A6, STEAP3, MZT2B, EIF4G1, DUOXA2, RPS14, CD63, SF3B4, RP13-313G19.2, FXYD5, RP11-64D22.5, IGLV1-47, P2RY10, AP3D1, HOXD13, C1orf122,
IGKV1-13, RER1, IGKV2-30, UBE2S, DRAP1, CGB8, SEC61A1, CD68, GADD45GIP1, ITPR3, ID1, SRSF9, TNFRSF12A, PRELID1, RAC1, TRBV8-2, IPPKP1, C1QBP, TIMP1, ESRRAP1, CTSL, SF3A1, TRBV27, TAGLN2, CDC34
